# negative regulation of single-species biofilm formation in or on host organism

Organism: Sus scrofa
Source: Gene Ontology annotations
Aspect: biological process
Evidence codes: IBA biological aspect of ancestor; IEA electronic annotation; ISS sequence or structural similarity

Any process that stops, prevents or reduces the frequency, rate or extent of single-species biofilm formation in or on host organism.

Genes annotated directly (2):
- BPIFA1 (BPI fold containing family A member 1): involved in, IBA; IEA; ISS
- LTF (lactotransferrin): involved in, ISS

Identifier: GO:1900229
Synonyms: down regulation of single-species biofilm formation in or on host organism; down-regulation of single-species biofilm formation in or on host organism; downregulation of single-species biofilm formation in or on host organism
Parent terms: is a negative regulation of single-species biofilm formation; is a regulation of single-species biofilm formation in or on host organism
Regulates: negatively regulates single-species biofilm formation in or on host organism
